Disease: Malignant Vaginal Neoplasm
Species: Homo sapiens
Database: DisGeNET, all sources
UMLS: C0042237
Class: Neoplastic Process

Score 0.3 or more (2):
IFNA1, IL2

Score below 0.1, mostly text-mined (6):
- CDKN2A (cyclin dependent kinase inhibitor 2A)
- TP53 (tumor protein p53)
- H3P10 (H3 histone pseudogene 10)
- HLA-G (major histocompatibility complex, class I, G)
- VDR (vitamin D receptor)
- KLK5 (kallikrein related peptidase 5)
